Organism: Danio rerio
Source: Gene Ontology annotations
Aspect: biological process
Evidence codes: IBA biological aspect of ancestor; ISS sequence or structural similarity

Genes annotated directly (2):
- spx (spexin hormone): involved in, ISS
- tmem100a (transmembrane protein 100a): involved in, IBA

Further genes annotated to more specific terms (1):
atpsckmt

GO term: regulation of sensory perception of pain
Any process that modulates the frequency, rate or extent of the sensory perception of pain, the series of events required for an organism to receive a painful stimulus, convert it to a molecular signal, and recognize and characterize the signal.
Identifier: GO:0051930
Parent terms: is a regulation of sensory perception
Regulates: regulates sensory perception of pain
Child terms with annotated genes: positive regulation of sensory perception of pain (1)
